DGCR2
Homo sapiens, miEAA, miRTarBase mature

microRNAs (3):
- hsa-miR-346
- hsa-miR-484
- hsa-miR-23b-3p
